Raphicerus melanotis: curated Gene Ontology annotations
Source: UniProt-GOA
Evidence codes: ISS sequence or structural similarity

cytochrome-c oxidase activity (molecular function, GO:0004129)
- MT-CO3 (Cytochrome c oxidase subunit 3): enables, ISS

mitochondrial inner membrane (cellular component, GO:0005743)
- MT-CYB (Cytochrome b): located in, ISS
- MT-CO3: located in, ISS

respiratory chain complex IV (cellular component, GO:0045277)
- MT-CO3: part of, ISS

respiratory chain complex IV assembly (biological process, GO:0008535)
- MT-CO3: involved in, ISS
